Organism: Caenorhabditis elegans
Source: Gene Ontology annotations
Aspect: biological process
Evidence codes: IGI genetic interaction; IMP mutant phenotype

Genes annotated directly (2):
- atx-2 (Ataxin-2 homolog;Sm domain-containing protein): involved in, IGI with tra-2 PMID:15342467; IGI with gld-1 PMID:15342467; IMP PMID:15342467
- gld-1 (Female germline-specific tumor suppressor gld-1): involved in, IGI with UniProtKB:G5ED29 PMID:15342467

GO term: oocyte fate determination
The process in which a cell becomes capable of differentiating autonomously into an oocyte cell regardless of its environment; upon determination, the cell fate cannot be reversed.
Identifier: GO:0030716
Synonyms: oocyte cell fate determination
Parent terms: is a cell fate determination
